Transcription factor: SOX10 (SRY-box transcription factor 10)
Species: Homo sapiens
Database: ChEA3 tissue library, fibroblast
Content: genes co-expressed with the factor in samples of this tissue

Co-expressed genes (300):
CDH19, S100B, TCN1, PRAME, TYR, BIRC7, RGS1, DCT, MLANA, EEF1GP6, SLC45A2, TYRP1, SYT14P1, AP000358.5, AC010967.1, OCA2, RUFY4, TRIM51, ROPN1B, KRTAP13-2, ACP5, S100A1, ALDH3B2, TRAV38-1, RP11-19N8.6,
OR3B1P, EFL1P2, SPI1, OR4A8, CTC-459F4.7, RP11-758B24.1, RP11-226F19.1, PMEL, GAB2, DIPK1C, CSF1R, RNASE6, DNAJA4, PLP1, GJB1, SLC24A5, SPATS1, MIA, RPL12P46, MTND1P30, ITPKB, TRPM1, IGSF3, ENTHD1, VSIG4,
RP11-717A5.1, MMP9, TYROBP, TRBV22-1, OR2AT4, SLCO1C1, LL22NC03-123E1.5, RP11-420H19.2, AL133475.1, SPP1, RP11-480G3.1, ROPN1, ATP5MC1P1, ADGRF5, FMN1, RP11-439I14.3, OR4F5, PKNOX2, SNX10, LARP1P1, IRF4, MITF, TRAV1-1, LEF1, RP13-644M16.5,
DEFB105B, TP53TG3GP, RP11-244B22.7, OR1A1, CITED1, DEFB126, RP11-359B20.5, ONECUT1, RP3-474G15.1, RPP40P2, RLBP1, CRTAC1, CU104787.1, CYP4F24P, HHATL, TENT5D, RP1-8B22.2, NCF4, AC068538.2, LA16C-349E11.1, CTC-661I16.2, TREML5P, RP5-981L23.2, MTCO2P18, BMP15,
BCL2A1, RP11-726G1.1, GS1-383H3.6, BHLHE41, LZTS1, MTND3P12, IGHV1-12, CD200R1, KRTAP21-4P, ACCSL, REG3A, OR2W5, ZYG11AP1, IGHV4-39, LAPTM5, FOLR2, PCSK5, MARCO, MTND1P4, MFSD12, OS9, CH17-60O17.5, TUBB4A, OR51D1, RP11-223J6.1,
MTCYBP5, RP11-122G18.9, IGHVIII-2-1, FOXD3, MOB3B, SH3TC1, EQTN, RP11-25D10.1, IGHJ5, TRIM63, DNASE2B, RP11-725G5.3, DUX4L52, CPSF1P1, FAM166AP2, ADGRG1, OR6C4, RP11-529J17.1, HLA-DRB3, HLA-DRA, IGHV1OR16-3, ARC, ST6GALNAC2, IGLV3-21, IL12RB2,
IGKJ4, CD300A, HSPA1A, MBP, OR10J4, TREHP1, IGKV3-15, BX842568.4, GARIN3P1, IGLV2-5, TAS1R2, RP4-576H24.5, IGSF11, FAM170A, PLVAP, KRTAP5-3, IGHG1, DAZ1, AC135999.2, IGHV3-73, CFTRP2, NOX3, F5, HSPA6, IGKV1D-39,
LINGO2, AC023347.2, RP11-572P18.2, IGKV2-28, DEFB127, IGLL5, RP11-294C11.2, RP11-261B23.1, IGLJ2, TMSB4XP3, ZNF704, IGKJ2, IGKC, DMRT3, SOX18, IGKJ1, RSF1, GIPC3, IGLV3-9, JUND, IGHG3, RP11-55C6.1, IGHG2, IGHV3-7, IGHV3-23,
OFD1P11Y, TRAJ14, IGKV4-1, IGHGP, PRAMEF30P, RP11-21C4.5, IGHV1-24, IGLV2-14, CLMN, IGHV1-18, IGHV1-69, IGHV1-2, IGKV1-27, IGHV3-53, IGHV3-11, IGHV2-5, IGKV2D-28, IGKV1-9, IGHV1OR15-2, IGHV3-49, IGLC2, IGKV3-20, AC233755.2, DMRTC1, AC141272.1,
IGHV1-58, IGKV3D-15, IGHV3-20, APOD, HLA-DRB1, TBX22, IGKV3-11, RP11-20P5.2, IGHJ4, RIPK4, HLA-DRB4, OR5BJ1P, JUNB, CCL14, IGLV1-40, GRAP2, PRF1, SCGB1C2, CTD-2062O1.1, OR6J1, ATP1A1, DNAJB1, MMRN1, KRT8P28, OR4A12P,
MAGEC1, RP11-294J22.5, CDRT15P5, RP11-220H4.2, AGAP2, SIGLEC7, IGKV1-5, IGHG4, DUSP21, RP11-715I4.1, FGFBP2, MTCO3P20, C10orf90, COX6CP7, XKRYP3, TNFRSF14, RP11-340M11.1, CH17-212P11.4, IGLV6-57, RPL38P1, PSMA8, IFT74, CD74, EDNRB, IGHV4-59,
PLAA, CAAP1, IGHV3-19, CASR, GPR143, RP11-275A14.1, RAMP2, EGR3, CRYZP2, A2M, OR51AB1P, SP8, RP11-378I6.2, RP11-747H12.3, OFD1P5Y, OR4C13, NKX2-4, C9orf72, OR7E161P, DUSP4, ZFHX3, GAPDHS, OR4K11P, PAX3, SELE
